Set: Coxsackievirus A17 VP1
Species: Homo sapiens
Database: Enrichr library Virus-Host PPI P-HIPSTer 2020
Set type: human proteins that interact, or are predicted to interact, with a virus or viral protein
Resource: http://phipster.org/

Genes (40):
ARHGEF4, ATM, ATP1B1, B2M, BAG3, BRCA1, CD4, CD55, CD8A, CSNK2A1, CUL1, CUL3, DIAPH1, ELAVL1, EP300, EZR, FASLG, FN1, GRB2, ICAM1, KIR3DS1, LILRB1, LILRB2, NPM1, PFAS,
PLCG1, SFN, SRC, SRPK2, STAT1, STAT3, UBC, VARS1, VCAM1, YWHAB, YWHAE, YWHAG, YWHAH, YWHAQ, YWHAZ
